Gene list: Protein_TCFCP2L1_20362541
Species: Homo sapiens
Database: Harmonizome dataset ESCAPE Omics Signatures of Genes and Proteins for Stem Cells
Study: PMID:20362541
Set type: PubMedID
Association: gene-PubMedID associations by PubMedID of publication reporting gene signature
Measurement: association by data aggregation

Genes (87):
- ACTL6A (actin like 6A)
- ADNP (activity dependent neuroprotector homeobox)
- AKAP8 (A-kinase anchoring protein 8)
- ARID1A (AT-rich interaction domain 1A)
- ASF1A (anti-silencing function 1A histone chaperone)
- BPTF (bromodomain PHD finger transcription factor)
- BRD8 (bromodomain containing 8)
- CABIN1 (calcineurin binding protein 1)
- CAMSAP3 (calmodulin regulated spectrin associated protein family member 3)
- CHAMP1 (chromosome alignment maintaining phosphoprotein 1)
- CHD4 (chromodomain helicase DNA binding protein 4)
- DMAP1 (DNA methyltransferase 1 associated protein 1)
- DPF2 (double PHD fingers 2)
- EHMT1 (euchromatic histone lysine methyltransferase 1)
- EMSY (EMSY transcriptional repressor, BRCA2 interacting)
- EP400 (E1A binding protein p400)
- ESRRB (estrogen related receptor beta)
- GATAD2A (GATA zinc finger domain containing 2A)
- GATAD2B (GATA zinc finger domain containing 2B)
- GRHL2 (grainyhead like transcription factor 2)
- HCFC1 (host cell factor C1)
- HDAC1 (histone deacetylase 1)
- HDAC2 (histone deacetylase 2)
- HELLS (helicase, lymphoid specific)
- HNRNPAB (heterogeneous nuclear ribonucleoprotein A/B)
- ING3 (inhibitor of growth family member 3)
- KANSL3 (KAT8 regulatory NSL complex subunit 3)
- KDM1A (lysine demethylase 1A)
- KLF5 (KLF transcription factor 5)
- L1TD1 (LINE1 type transposase domain containing 1)
- L3MBTL2 (L3MBTL histone methyl-lysine binding protein 2)
- LIG3 (DNA ligase 3)
- MBD2 (methyl-CpG binding domain protein 2)
- MBD3 (methyl-CpG binding domain protein 3)
- MGA (MAX dimerization protein MGA)
- MIDEAS (mitotic deacetylase associated SANT domain protein)
- MSH2 (mutS homolog 2)
- MSH6 (mutS homolog 6)
- MTA1 (metastasis associated 1)
- MTA2 (metastasis associated 1 family member 2)
- MTA3 (metastasis associated 1 family member 3)
- MYBL2 (MYB proto-oncogene like 2)
- OGT (O-linked N-acetylglucosamine (GlcNAc) transferase)
- PCGF6 (polycomb group ring finger 6)
- PEG10 (paternally expressed 10)
- PHC1 (polyhomeotic homolog 1)
- PNKP (polynucleotide kinase 3'-phosphatase)
- POGZ (pogo transposable element derived with ZNF domain)
- POLB (DNA polymerase beta)
- POU5F1 (POU class 5 homeobox 1)
- PRKDC (protein kinase, DNA-activated, catalytic subunit)
- RBBP7 (RB binding protein 7, chromatin remodeling factor)
- RBM14 (RNA binding motif protein 14)
- RIF1 (replication timing regulatory factor 1)
- RNF2 (ring finger protein 2)
- RPA1 (replication protein A1)
- RUVBL1 (RuvB like AAA ATPase 1)
- RUVBL2 (RuvB like AAA ATPase 2)
- RYBP (RING1 and YY1 binding protein)
- SALL1 (spalt like transcription factor 1)
- SALL4 (spalt like transcription factor 4)
- SATB2 (SATB homeobox 2)
- SIN3A (SIN3 transcription regulator family member A)
- SMARCA4 (SWI/SNF related BAF chromatin remodeling complex subunit ATPase 4)
- SMARCA5 (SNF2 related chromatin remodeling ATPase 5)
- SMARCB1 (SWI/SNF related BAF chromatin remodeling complex subunit B1)
- SMARCC1 (SWI/SNF related BAF chromatin remodeling complex subunit C1)
- SMARCC2 (SWI/SNF related BAF chromatin remodeling complex subunit C2)
- SMARCD1 (SWI/SNF related BAF chromatin remodeling complex subunit D1)
- SMARCD2 (SWI/SNF related BAF chromatin remodeling complex subunit D2)
- SMARCE1 (SWI/SNF related BAF chromatin remodeling complex subunit E1)
- SUPT16H (SPT16 homolog, facilitates chromatin remodeling subunit)
- TFCP2 (transcription factor CP2)
- TRIM33 (tripartite motif containing 33)
- TRRAP (transformation/transcription domain associated protein)
- UBP1 (upstream binding protein 1)
- VPS72 (vacuolar protein sorting 72 homolog)
- WDR5 (WD repeat domain 5)
- WIZ (WIZ zinc finger)
- XRCC1 (X-ray repair cross complementing 1)
- XRCC5 (X-ray repair cross complementing 5)
- XRCC6 (X-ray repair cross complementing 6)
- YEATS2 (YEATS domain containing 2)
- ZCCHC8 (zinc finger CCHC-type containing 8)
- ZMYM4 (zinc finger MYM-type containing 4)
- ZNF143 (zinc finger protein 143)
- ZZZ3 (zinc finger ZZ-type containing 3)
